regulation of Wnt signaling pathway planar cell polarity pathway
Homo sapiens, miEAA, miRPathDB GO Biological process mature

microRNAs (2):
hsa-miR-744-5p, hsa-miR-29a-3p
